Category: Signaling: lipid: phospholipase A
Species: Caenorhabditis elegans
Database: WormCat

Genes (19):
- F44B9.10 (Phospholipase A2)
- Y69A2AL.2 (Phospholipase A2)
- ipla-4 (phospholipase A2)
- H23N18.5 (Venom protein)
- ufd-3 (PUL domain-containing protein;Ubiquitin fusion degradation protein 3 homolog)
- B0478.3 (uncharacterized protein)
- ipla-6 (PNPLA domain-containing protein)
- Y52B11A.8 (Phospholipase A2-like protein Y52B11A.8)
- C31H1.5 (Phospholipase A(2))
- F35C11.5 (Phospholipase A2)
- ipla-2 (Intracellular phospholipase A2)
- ipla-3 (Phospholipase A(2);phospholipase A2)
- C45B2.6 (phospholipase A2)
- C07E3.9 (Phospholipase A2)
- C03H5.4 (Phospholipase A2)
- ipla-5 (PNPLA domain-containing protein)
- ipla-1 (Intracellular phospholipase A1)
- W04G3.10 (Phospholipase A(2))
- ipla-7 (PNPLA domain-containing protein)
